Gene set: lytic vacuole (GO:0000323)
Species: Caenorhabditis elegans
Database: WormEnrichr library GO Cellular Component 2018
Set type: genes annotated to a Gene Ontology cellular component

Genes (68):
- aagr-1 (P-type domain-containing protein)
- aagr-2 (P-type domain-containing protein)
- aagr-3 (Glucosidase II subunit alpha)
- arl-8 (ADP-ribosylation factor-like protein 8B)
- asm-1 (Sphingomyelin phosphodiesterase 1)
- asm-2 (Sphingomyelin phosphodiesterase 2)
- asm-3 (Putative sphingomyelin phosphodiesterase asm-3;Sphingomyelin phosphodiesterase)
- asp-3 (Aspartic protease 3)
- asp-4 (Aspartic protease 4)
- C32B5.13 (Peptidase C1A papain C-terminal domain-containing protein)
- C32B5.7 (Peptidase C1A papain C-terminal domain-containing protein)
- C33A11.2 (Aa_trans domain-containing protein)
- C33G3.4 (putative beta-mannosidase)
- catp-6 (Cation-transporting ATPase 13A3;Cation-transporting P-type ATPase N-terminal domain-containing protein;putative cation-transporting ATPase catp-6)
- cdr-1 (CaDmium Responsive)
- cdr-4 (CaDmium Responsive)
- chup-1 (Cholesterol uptake protein 1)
- cima-1 (Major facilitator superfamily (MFS) profile domain-containing protein)
- cln-3.1 (Battenin)
- cln-3.2 (Battenin)
- cln-3.3 (Battenin)
- cpl-1 (Cathepsin L-like)
- cpr-1 (Gut-specific cysteine proteinase)
- cpr-2 (Peptidase C1A papain C-terminal domain-containing protein)
- cpr-3 (Cathepsin B-like cysteine proteinase 3)
- cpr-4 (Cathepsin B-like cysteine proteinase 4)
- cpr-5 (Cathepsin B-like cysteine proteinase 5)
- cpr-6 (Cathepsin B-like cysteine proteinase 6)
- cpr-8 (Peptidase C1A papain C-terminal domain-containing protein)
- cpr-9 (Peptidase C1A papain C-terminal domain-containing protein)
- cpz-1 (Cathepsin Z-1)
- cpz-2 (cathepsin X)
- ctns-1 (Cystinosin homolog)
- cup-5 (Polycystin cation channel PKD1/PKD2 domain-containing protein)
- exc-4 (Chloride intracellular channel exc-4)
- exl-1 (Chloride intracellular channel exl-1)
- F11E6.6 (uncharacterized protein)
- F15D4.4 (Peptidase C1A papain C-terminal domain-containing protein)
- F26E4.3 (putative peptidase C1-like protein F26E4.3)
- F32H5.1 (Peptidase C1A papain C-terminal domain-containing protein)
- K02E7.10 (Peptidase C1A papain C-terminal domain-containing protein)
- lipl-1 (Lipase lipl-1)
- lipl-3 (Lipase lipl-3)
- ncr-1 (NPC intracellular cholesterol transporter 1 homolog 1)
- nuc-1 (Deoxyribonuclease-2)
- ppt-1 (Palmitoyl-protein thioesterase 1)
- R04B3.2 (Glycosylasparaginase beta chain)
- R07E3.1 (Papain family cysteine protease;Pept_C1 domain-containing protein)
- R09F10.1 (Papain family cysteine protease)
- rab-7 (Ras-related protein Rab-7a)
- raga-1 (GTP-binding protein)
- ragc-1 (Ras-related GTP-binding protein C)
- T23G11.7 (HAUS6_N domain-containing protein;Vacuolar protein sorting-associated protein VTA1 homolog)
- tag-196 (Cathepsin F)
- tag-329 (Cysteine proteinase)
- unc-108 (Ras-related protein Rab-2)
- W03A5.2 (uncharacterized protein)
- W03G11.3 (Putative alpha-L-fucosidase)
- W07B8.4 (Peptidase C1A papain C-terminal domain-containing protein)
- Y105E8B.9 (Beta-glucuronidase)
- Y113G7B.15 (Pept_C1 domain-containing protein)
- Y34B4A.2 (UV radiation resistance-associated gene protein-like)
- Y40H7A.10 (Cathepsin L-like proteinase)
- Y51A2D.1 (Pept_C1 domain-containing protein)
- Y51A2D.8 (Cysteine proteinase)
- Y65B4A.2 (Peptidase C1A papain C-terminal domain-containing protein)
- Y71H2AM.25 (Peptidase C1A papain C-terminal domain-containing protein)
- Y71H2AR.2 (Peptidase C1A papain C-terminal domain-containing protein)
